HP_TAPERED_FINGER
Homo sapiens, MSigDB 2026.2.Hs, Human Phenotype Ontology

Tapered finger. The gradual reduction in girth of the finger from proximal to distal. [PMID:19125433]

Exact source: HP:0001182

Members (170):
ACBD6 ACSL4 ADAMTSL1 ADNP AHDC1 AIP AMMECR1 AMOTL1 ARID2 ARX ASXL1 ATRX BCL11A BCORL1 BRF1 CCDC88A CCNK CDC42 CDC42BPB CDKL5 CHD4 CHST14 CLP1 CNOT3 COL12A1
COPB1 CPT2 CRELD1 CRLF1 CTCF DDX6 DHRS3 DHX30 DLX5 DOCK3 DONSON DPH5 DPYSL5 DSE DYRK1A EBF3 ECE1 EHMT1 EIF2S3 ELFN1 EXOC6B EXOSC5 FBXO11 FBXO22 FEM1B
FIG4 GATA2 GATA4 GJA1 GJB3 GJB4 GNAI1 GNB1 GNB2 GPR101 GTPBP1 GTPBP2 H3-3A H3-3B H4C5 HDAC8 HEATR3 HECTD4 HIVEP2 HUWE1 IARS2 INPPL1 IRX5 JKAMP KATNB1
KCNE5 KDM1A KDM2B KDM5C KDSR KIF1A KIF7 KIFBP KMT2A KMT2C KMT2E LAS1L LMNB2 LRRC7 MAF MAGEL2 MAP1B MAPK1 MAPRE2 MED16 MTHFS MYMK MYOD1 NAA80 NDC1
NR2F1 ODC1 OTUD6B PAX1 PCGF2 PHF21A PHF6 PHIP PIGA PIGB PIGN PIGV PRIM1 PRKAR1B PRR12 PSMD12 PUM1 RAB11B RBSN REL RETREG1 RNF13 RNU4-2 RPL10 RPS6KA3
RUNX2 RUSC2 SCARF2 SCN9A SETD1B SIM1 SLC12A6 SLC13A1 SLC25A12 SLC25A46 SLC32A1 SLC39A13 SLC4A10 SLC6A1 SLC6A11 SMARCA2 SMARCAD1 SMC1A SNIP1 SPEN SPOP SUPT16H SVBP TBCK TCF20
TCF4 TELO2 TFE3 TNNT3 TP53RK TRA2B TRAPPC9 TRIO TRPM3 UNC80 USP9X VAC14 VPS13B WASF1 WNK1 XPO1 ZFX ZMIZ1 ZMYM2 ZNHIT3
